Organism: Xenopus tropicalis
Source: Alliance of Genome Resources disease annotations
Evidence codes: IEA electronic annotation

Associated genes (1):
- fkrp (fukutin related protein): implicated via orthology, IEA based on FKRP (Hsa)

Disease: congenital muscular dystrophy-dystroglycanopathy type A5
A congenital muscular dystrophy-dystroglycanopathy type A that has material basis in homozygous or compound heterozygous mutation in FKRP on 19q13.32.
Identifier: DOID:0111241
Synonyms: congenital muscular dystrophy-dystroglycanopathy with brain and eye anomalies type A5; MDDGA5; muscular dystrophy-dystroglycanopathy (congenital with brain and eye anomalies), type A, 5; Walker-Warburg syndrome or muscle-eye-brain disease, FKRP-related
Parent terms: is a congenital muscular dystrophy-dystroglycanopathy type A
